Compound: guanine
Species: Homo sapiens
Database: DSigDB
Evidence: text mining of abstracts

Genes named with it (96):
- OPTN (optineurin): PMID 21342560, 20131908, 20175751, 21625220, 23153586, 21762123
- XDH (xanthine dehydrogenase): PMID 20594952, 20594952, 22553921, 22954965, 24629268, 24397336
- HEBP1 (heme binding protein 1): PMID 20104260, 20498371, 24151624, 24151624, 21803983, 22983983
- RAB5A (RAB5A, member RAS oncogene family): PMID 22291991, 23630954, 24616501, 20140013, 23519409
- ROS1 (ROS proto-oncogene 1, receptor tyrosine kinase): PMID 22858541, 23204459, 22175014, 24470019, 24973075, 23157314
- MMP1 (matrix metallopeptidase 1): PMID 21523769, 21523769, 21523769, 20437278, 20437278
- KLK8 (kallikrein related peptidase 8): PMID 19825511, 20102369, 23241935, 22475097, 20524113, 24940703
- RAN (RAN, member RAS oncogene family): PMID 22649098, 22702726, 21914848, 21390270, 20658144, 23170885
- PTK2B (protein tyrosine kinase 2 beta): PMID 22087253, 21671255, 23526406, 20876100, 24090963
- EIF3C (eukaryotic translation initiation factor 3 subunit C): PMID 20693661, 20981450, 20981450, 20536392, 21054786, 22610485
- RAP1A (RAP1A, member of RAS oncogene family): PMID 20089846, 23630954, 22688423, 20659433, 20709748, 23139415
- ROCK1 (Rho associated coiled-coil containing protein kinase 1): PMID 24240172, 21439370, 20965153, 21045248, 22883572, 20347825
- ATP1A3 (ATPase Na+/K+ transporting subunit alpha 3): PMID 22225525, 21486066, 20683014, 21132010, 21632755, 21455326
- NONO (non-POU domain containing octamer binding): PMID 20520956, 21892172, 24355714, 20401697, 20401697, 22682314
- MTG1 (mitochondrial ribosome associated GTPase 1): PMID 20194456, 21268614, 21368119, 22118659, 22329346, 21607862
- RAB1A (RAB1A, member RAS oncogene family): PMID 20972447, 20966969, 20966969, 22714414, 20651120
- LNPEP (leucyl and cystinyl aminopeptidase): PMID 20664792, 21593178, 24501423, 23973834, 23638847
- APRT (adenine phosphoribosyltransferase): PMID 20443609, 21918105, 21569447, 22283817, 23173940, 23236438
- SOD1 (superoxide dismutase 1): PMID 21396765, 20709807, 20465226, 21929996, 21620805, 24190493
- INS (insulin): PMID 21520951, 24170695, 24944197, 24944197, 21276423, 21276423
- TAF8 (TATA-box binding protein associated factor 8): PMID 21076032, 23692220, 20875730, 21302943, 20696268, 24910358
- AURKB (aurora kinase B): PMID 20060708, 21441934, 20175751, 23241358, 23096221, 24327733
- CASP3 (caspase 3): PMID 20683014, 20683014, 21369758, 22287737, 21151158, 23186353
- ARHGEF1 (Rho guanine nucleotide exchange factor 1): PMID 23531275, 20098430, 20734387, 22908257, 21064165
- TIAM1 (TIAM Rac1 associated GEF 1): PMID 21195225, 23832200, 20333299, 20361982, 23946386, 19893486
- GGH (gamma-glutamyl hydrolase): PMID 20716488, 20023034, 24481069, 21357483, 24629268, 20415463
- RAC1 (Rac family small GTPase 1): PMID 22114142, 20878268, 20696841, 24146998, 21195225, 23832200
- APEX1 (apurinic/apyrimidinic endodeoxyribonuclease 1): PMID 21220122, 22511791, 20083120, 22044660, 22044660, 20483371
- USO1 (USO1 vesicle transport factor): PMID 25097827, 24709996, 21064165, 24089482, 20702813
- CDKN2A (cyclin dependent kinase inhibitor 2A): PMID 19302404, 23869386, 22200976, 24247851, 20175751, 23143332
- TP63 (tumor protein p63): PMID 24613384, 24043311, 22291991, 21813735, 22387001, 20639857
- EGF (epidermal growth factor): PMID 20133694, 22782629, 20140013, 23747719, 21653881, 20623096
- RHO (rhodopsin): PMID 24157316, 23874447, 21995315, 20538044, 20434483, 24328127
- PDXP (pyridoxal phosphatase): PMID 20945322, 21491170, 20428825, 21109983, 24770111
- DOCK1 (dedicator of cytokinesis 1): PMID 22177965, 22177965, 20729917, 23718289, 22919583, 19995334
- PMP2 (peripheral myelin protein 2): PMID 21338176, 20449619, 20450217, 21678968, 21710636, 20336258
- TAS2R62P (taste 2 receptor member 62, pseudogene): PMID 21335660, 21335660, 20213228, 20213228, 22217331
- RAPGEF1 (Rap guanine nucleotide exchange factor 1): PMID 20209136, 24755227, 20729917, 23291598, 23686869
- HMOX1 (heme oxygenase 1): PMID 21506927, 20104260, 20498371, 22683349, 22683349
- MGMT (O-6-methylguanine-DNA methyltransferase): PMID 19844954, 21864987, 23406431, 20936180, 19946217, 22274924
- ATP8A2 (ATPase phospholipid transporting 8A2): PMID 22751660, 20971898, 20863305, 24151078, 22606688, 21569447
- ARF6 (ARF GTPase 6): PMID 23319116, 23747719, 22998223, 23143332, 21276423, 20965153
- RAC2 (Rac family small GTPase 2): PMID 20734387, 21178274, 23109340, 23096221, 21151158
- QTRT1 (queuine tRNA-ribosyltransferase catalytic subunit 1): PMID 23999303, 22736391, 23201278, 24900228, 24490730, 20345139
- ABCA1 (ATP binding cassette subfamily A member 1): PMID 21717785, 22285466, 23220274, 22287737, 23157314
- F9 (coagulation factor IX): PMID 22168729, 22376107, 22239558, 23202324, 24828154, 22426302
- RGS6 (regulator of G protein signaling 6): PMID 22298657, 20734387, 22065068, 21455326, 20347825
- LIG4 (DNA ligase 4): PMID 21864987, 19946217, 23278137, 24157870, 24151575, 21873502
- ACP2 (acid phosphatase 2, lysosomal): PMID 21295004, 23374180, 21342560, 24583286, 24489997, 22573891
- CDC42 (cell division cycle 42): PMID 24798463, 22362774, 24286829, 21911474, 24348237, 24385582
- PSEN2 (presenilin 2): PMID 23040875, 22241774, 24607617, 21335660, 20213228
- MAPK3 (mitogen-activated protein kinase 3): PMID 22623331, 24399467, 23946386, 23946386, 24366063, 22568941
- VEGFA (vascular endothelial growth factor A): PMID 23935071, 20959293, 21685944, 21685944, 22575190
- TLR9 (toll like receptor 9): PMID 22488361, 24340043, 22196370, 20347818, 20347818, 24476546
- TCOF1 (treacle ribosome biogenesis factor 1): PMID 20467126, 22011847, 22590705, 23000492, 20614922, 20725616
- TNF (tumor necrosis factor): PMID 20563362, 20563362, 20499285, 20499285, 24513853, 20047583
- HFM1 (helicase for meiosis 1): PMID 22238380, 23475972, 24630996, 24151078, 21813340
- WDTC1 (WD and tetratricopeptide repeats 1): PMID 22751660, 20971898, 21569447, 23173940, 20167596, 24657574
- TRAPPC9 (trafficking protein particle complex subunit 9): PMID 24334987, 22347235, 23786353, 22131035, 19739093, 24185376
- SLC25A20 (solute carrier family 25 member 20): PMID 21223388, 21717785, 20228056, 23519409, 24755227, 20659433
- MPO (myeloperoxidase): PMID 21958168, 22954361, 23632005, 20039758, 23685182
- TSC1 (TSC complex subunit 1): PMID 21531701, 21240459, 20411059, 20697568, 22394463, 23167335
- NT5C2 (5'-nucleotidase, cytosolic II): PMID 20443609, 22074260, 24302276, 24722991, 20693661, 20547817
- SLC7A1 (solute carrier family 7 member 1): PMID 24928392, 24522161, 22076973, 21702511, 22198182, 23406762
- REG3A (regenerating family member 3 alpha): PMID 21295473, 20693661, 20082641, 20097157, 21664407, 23369253
- AGT (angiotensinogen): PMID 21466232, 23311288, 20725726, 22932317, 22111842, 20098430
- IL6 (interleukin 6): PMID 20047583, 23470916, 23470916, 22410655, 22410655, 23200849
- ARF1 (ARF GTPase 1): PMID 21268614, 21813735, 22998223, 22573891, 24089482, 20093398
- HPRT1 (hypoxanthine phosphoribosyltransferase 1): PMID 20693661, 22303861, 21486037, 24443563, 21071429
- DDR2 (discoidin domain receptor tyrosine kinase 2): PMID 20032804, 21198146, 22291991, 20684612, 21623543, 21337452
- MYC (MYC proto-oncogene, bHLH transcription factor): PMID 24356977, 22104647, 22928025, 24152672, 22396012, 22682314
- TP53 (tumor protein p53): PMID 23869386, 22200976, 24571128, 21113681, 24195524, 24853816
- HRAS (HRas proto-oncogene, GTPase): PMID 21424008, 23178454, 21720638, 22050045, 23972113, 21444916
- CYGB (cytoglobin): PMID 21668515, 20224870, 20399842, 20064493, 23219584, 21160980
- APOBEC3B (apolipoprotein B mRNA editing enzyme catalytic subunit 3B): PMID 21813340, 22031394, 22706113, 22706113, 22170635
- KEAP1 (kelch like ECH associated protein 1): PMID 21506927, 20104260, 20498371, 21297909, 21803983, 23157314
- CYTH1 (cytohesin 1): PMID 24613384, 24285343, 21653881, 21702511, 23918382
- TGM2 (transglutaminase 2): PMID 22015769, 22015769, 24349085, 24349085, 23200849, 23200849
- CXCR1 (C-X-C motif chemokine receptor 1): PMID 22728364, 25072203, 21431230, 22050209, 23560542, 21586157
- DPP4 (dipeptidyl peptidase 4): PMID 23931808, 20103112, 24185376, 24185376, 24185376
- RAF1 (Raf-1 proto-oncogene, serine/threonine kinase): PMID 23769894, 20655081, 20363326, 24853419, 24327733, 20648242
- ISYNA1 (inositol-3-phosphate synthase 1): PMID 21565279, 21565279, 23920109, 21671255, 21297909, 21155821
- RAB6A (RAB6A, member RAS oncogene family): PMID 21813735, 20639857, 22787280, 23091056, 23091056, 23519208
- GCSH (glycine cleavage system protein H): PMID 20829020, 21050729, 22162652, 24913886, 24211998
- VAV1 (vav guanine nucleotide exchange factor 1): PMID 23058036, 24584089, 21044680, 21151158, 24476546
- DAND5 (DAN domain BMP antagonist family member 5): PMID 24527584, 21268339, 22583700, 21867914, 24379351, 24379351
- RHOD (ras homolog family member D): PMID 21995315, 21342560, 24328127, 24921014, 20876100, 22596063
- ERCC1 (ERCC excision repair 1, endonuclease non-catalytic subunit): PMID 22483113, 21287534, 24192772, 21867914, 23051149
- BCL2 (BCL2 apoptosis regulator): PMID 20880994, 19739093, 21265562, 20808934, 21151158
- EGFR (epidermal growth factor receptor): PMID 21793150, 24399467, 20140013, 21978696, 22004728, 21942085
- HBB (hemoglobin subunit beta): PMID 23885183, 24274278, 21591778, 21454798, 22309992, 20350334
- AKR1B1 (aldo-keto reductase family 1 member B): PMID 22322598, 21410621, 22429282, 24820830, 20336794
- ARFGEF2 (ARF guanine nucleotide exchange factor 2): PMID 25097827, 24709996, 24709996, 23812912, 24089482, 24089482
- PRDX2 (peroxiredoxin 2): PMID 23563866, 21036242, 20966218, 24496148, 24496148, 19942814
- RASGRF1 (Ras protein specific guanine nucleotide releasing factor 1): PMID 20133694, 23601311, 20878268, 21204011, 20842712, 20209136
- EPHB2 (EPH receptor B2): PMID 21138839, 21148034, 20140013, 23747719, 22287737, 24853419
